Organism: Drosophila melanogaster
Source: Alliance of Genome Resources curated wild-type expression

Genes expressed here (5):
- dsx (doublesex): (pupal stage, immunohistochemistry) PMID:21886483; (adult stage, in situ reporter) PMID:20454565; 1 more
- Scr (Sex combs reduced): (pupal stage, immunohistochemistry) PMID:21886483
- CheA29a (Chemosensory protein A 29a): (adult stage, RNA in situ) PMID:11904775
- Ir56d (Ionotropic receptor 56d): (adult stage, in situ reporter) PMID:25123314
- CheB42a (Chemosensory protein B 42a): (adult stage, RNA in situ) PMID:11904775; (adult stage, in situ reporter) PMID:11904775

Further genes annotated to more specific terms (2):
- shg (shotgun)
- stan (starry night)

Structure: prothoracic metatarsus
First tarsal segment of the prothoracic leg. Proximally, it articulates with the tibia and distally with the second tarsal segment. Its surface is covered with eight longitudinal rows of bristles and with transverse rows of bristles (TR) in the anterior compartment, between proximo-distal rows 7 and 8. There is sexual dimorphism in the number of TRs (transverse row bristles, TR). In males, 2 TRs are replaced by the sex comb and one central bristle.
Identifier: FBbt:00004670
Synonyms: prothoracic basitarsus; prothoracic tarsal segment 1; T1 tarsal segment 1; T1 Ts1
Parent terms: is a metatarsus; is a prothoracic tarsal segment
Child terms with annotated genes: metatarsus of male prothoracic leg (3)
